Leber congenital amaurosis 1
Homo sapiens, Alliance of Genome Resources disease annotations

A Leber congenital amaurosis characterized by severe cone-rod dystrophy with photophobia, high hyperopia, and poor but stable vision with no visual improvement and that has material basis in mutation in the GUCY2D gene on chromosome 17p13.

Identifier: DOID:0110078
Synonyms: amaurosis congenita of Leber I; amaurosis congenita of Leber, type 1; CRB; LCA1; Leber congenital amaurosis, type 1
Parent terms: is a autosomal recessive disease; is a Leber congenital amaurosis
Evidence codes: IAGP association of genotype and phenotype; IEA electronic annotation

Associated genes (1):
- GUCY2D (guanylate cyclase 2D, retinal): implicated, IAGP | implicated via orthology, IEA based on Gucy2e (Mmu)
